# regulation of ATP-dependent microtubule motor activity, plus-end-directed (GO:2000580)

Organism: Caenorhabditis elegans
Source: WormEnrichr library Coexpression Predicted GO Biological Process 2018
Set type: genes predicted for the term from their co-expression with genes already linked to it

Genes (200):
hlh-17, fis-2, trx-4, bud-31, pxl-1, snr-5, srh-149, F54B8.4, scrm-2, sftd-3, ptps-1, F59A7.2, Y50D4B.6, lsm-7, snb-1, dsc-1, nphp-4, R07E4.3, tmem-218, ndx-8, sod-4, lgc-30, gpx-1, twk-21, phip-1,
F53A9.8, hen-1, Y37B11A.3, snr-6, F40F9.10, elt-4, flp-10, flp-21, sro-1, rpb-9, pqn-68, K03A1.4, twk-7, cal-8, gpa-1, dhfr-1, cex-2, odr-2, T07A9.12, F13D11.3, Y39B6A.3, npr-22, lsm-8, tin-9.1, C31H5.1,
hlh-8, mrps-12, mab-5, moc-6, iscu-1, dcs-1, twk-26, ndub-3, ndx-4, flp-22, rgs-3, dph-3, flp-16, rnt-1, lgc-41, W04C9.2, twk-24, cpx-1, tyra-2, C14B9.10, dnj-9, cex-1, tin-13, stn-1, calf-1,
cyp-33C12, gst-43, glc-4, F36F2.1, cfap-20, swt-2, gpa-7, skr-3, dlc-2, cyp-33C6, snt-3, stg-1, asp-16, rsl-24D1, acr-7, arch-1, mod-5, mai-1, ins-18, hsb-1, mutd-1, gpa-14, lgc-57, lite-1, nlp-1,
F54F7.10, hst-3.1, immp-1, Y37D8A.25, lev-1, E02A10.3, ctsa-3.2, rab-37, F37F2.2, ZC8.6, tag-243, phaf-1, lgg-3, acr-19, unc-4, plpr-1, srh-279, ncs-1, abts-4, aps-2, srh-297, sid-5, ckk-1, sdhd-1, Y39B6A.34,
lin-39, mrps-17, spp-3, sulp-3, C38C3.4, lsm-6, npr-27, C01C4.3, cal-1, ins-17, F11E6.6, twk-14, sftb-6, atat-2, dlc-3, srh-271, twk-45, C01A2.4, gnrr-3, sup-18, cuc-1, srh-276, F55C10.5, dop-1, serp-1.2,
sel-7, ttr-21, W05B10.4, aps-1, AH9.4, lgc-53, vamp-8, ras-1, ric-4, slc-17.1, ZK512.4, cal-2, cmk-1, cdkl-1, unc-75, mps-1, srh-59, cal-4, twk-23, mrpl-55, cka-2, gpc-1, rgef-1, T23G4.2, C37C3.12,
pfn-3, F26D11.1, sox-3, pbo-5, mdt-31, B0563.7, pag-3, casy-1, B0024.3, rab-19, egl-17, phy-3, rpl-34, blos-4, B0285.6, snt-6, nlp-7, ubl-5, tppp-1, cri-2, cox-6A, gstk-2, ifta-1, npr-1, C07H6.2
